Organism: Xenopus tropicalis
Source: Gene Ontology annotations
Aspect: biological process
Evidence codes: ISS sequence or structural similarity

Genes annotated directly (1):
- zfp36l2 (ZFP36 ring finger protein-like 2): acts upstream of or within, ISS

GO term: cellular response to granulocyte macrophage colony-stimulating factor stimulus
Any process that results in a change in state or activity of a cell (in terms of movement, secretion, enzyme production, gene expression, etc.) as a result of a granulocyte macrophage colony-stimulating factor stimulus.
Identifier: GO:0097011
Synonyms: cellular response to GM-CSF stimulus
Parent terms: is a cellular response to cytokine stimulus; is a response to granulocyte macrophage colony-stimulating factor
